Organism: Homo sapiens
Source: ChIP-Atlas target genes
Method: ChIP-seq peaks within 1 kb of the transcription start site, averaged over public experiments; at most 1,000 genes are listed

Genes ranked by mean peak score (1000):
NPAS4, IQSEC3, XKR7, MTRNR2L2, MTRNR2L8, INSM2, HTR5A, CHGB, ABCC6, CPLX2, NUF2, H4C12, STX16, RAB37, DTD2, HEMK2, RBM28, KATNA1, NOL7, INTS12, GSTCD, SCFD1, L1CAM, HECTD1, HEATR5A,
RANBP3, GCFC2, MRPL44, G2E3, DHRS4L2, NDUFAF5, ESF1, MED23, VTA1, NMBR, DHRS4, HDAC4, MBIP, ABCF1, CASC3, USPL1, HMGB1, GLRA1, CCNL1, GEMIN2, EIF4A3, MRTFB, PLEKHM3, DCP1A, ZSCAN30,
CRNKL1, CFAP61, WDR35, TEFM, SAYSD1, SLC25A21, MRPL3, SLC7A6OS, PRMT7, NBPF1, LRRC59, STX18, BRMS1L, SDR39U1, ANKRD36, RWDD1, GTF3C3, SNRPB2, CMTR2, TATDN3, SNX5, NSL1, MGME1, TSEN15, TMEM230,
ITPRID2, USP14, FAM177A1, TUBE1, FANCL, FAM229B, H4C11, TMEM242, NME1-NME2, NME1, MIPOL1, EFTUD2, DNAAF19, DYNC2LI1, CDIP1, ZC3H6, WDR36, MAGOHB, IDH3B, MOB4, POLR2J3, MTF2, SLC44A1, FAM227B, DTWD1,
DYNLT2, ERMARD, CDC73, MLH3, KANSL3, STAT3, DNAH14, AP3S2, ZKSCAN8, WTAP, SOD2, GINS3, CSTF1, AURKA, POLE4, NSFL1C, SNRPB, PEX3, ADAT2, TRMT61B, MFF, EDEM2, TMEM106B, UBE2Q1, POLR3E,
GOSR2, RALGAPA1, ASNSD1, ASDURF, SLC35F5, ZSCAN26, VRK2, CDK5RAP1, ZNF337, ANKRD36C, USP40, RBM45, KDM3A, DUS2, DDX28, TIGD1, PRR3, GNL1, EIF4E2, EXD1, CHP1, ZNF843, RAB5IF, ARHGAP5, PIK3R3,
MRPS5, TCFL5, RAD54L2, ZNG1B, AARS2, COPS8, SF3A3, MTX2, UBE2D3, LDAH, COPS7B, CISD2, NUP153, MED31, C17orf100, EFCAB13, ZSCAN12, DCP1B, ARL6IP1, TINF2, RMND5A, HDAC2, FLRT3, IFT38, CELSR3,
AGPS, TP53I3, DDX1, PMS2, AIMP2, LUC7L, TAMM41, EIF2D, ZCCHC7, OSBPL8, MRPL17, NHEJ1, MNAT1, RDH14, FBXO4, C14orf119, ANAPC10, ACIN1, ABCE1, PNPT1, NET1, GPN1, TSLIG3B, DHX40, CCDC121,
MMAA, DSTYK, DNAJC25-GNG10, DNAJC25, ACYP2, RFC1, PSMD3, CHEK1, PHF3, CCDC59, FAABTP, RRN3, NRL, FRG1, DCAF11, ZNG1A, THOC3, RAB18, NTSR2, NANP, DYNC2I1, TTPAL, TOX4, RAB2B, PCNA,
DNAJC10, DHDDS, CCNC, SPATC1L, PSMA6, LAMTOR5, ZFP1, TTLL4, AP5S1, RABGGTA, LCLAT1, IPO4, HBS1L, H3C3, FARSB, ZBTB45, GCA, CETN3, CCDC66, CAMLG, SCAF11, RSL1D1, ZC3H15, NAT10, GMNN,
COA3, CNTD1, ALKBH3, CRB1, KCNK12, C6orf89, THAP6, SIRT5, PHF10, ITFG2, COMMD1, CCT4, TOP3B, STAT1, SPTLC1, CPE, NHLRC1, SPAG16, EXOC2, C17orf75, ALG1, ZNF451, ZNF23, RPL37A, MMUT,
CENPQ, ATP5MC2, H4C15, H4C14, IFT56, MTMR2, H1-2, ELOVL1, DCAF10, AATF, TUBGCP3, ATP5F1E, UGGT1, MIA2, CTNNB1, ANKEF1, TRIM44, RPGRIP1L, GINS1, FTO, SNRPC, PHOSPHO2, NAPB, MTERF1, CFAP210,
C1orf53, RTF2, MMADHC, CPPED1, WFDC3, TSN, RPS6, RGPD8, RGPD6, RGPD5, ORC2, MRPL27, HSPE1-MOB4, HSPE1, HSPD1, ERCC4, EME1, DYNC1I2, DNTTIP1, TRPC4AP, BIRC2, SLC36A4, ASCC3, PHF1, COG7,
EAPP, SGF29, OXSM, NGLY1, WDR27, TMEM14A, DARS1, C6orf120, TMEM186, PMM2, MXD1, MORN2, MFAP3, FAM114A2, DHX57, ZGPAT, PSMD14, IRF9, IFNAR1, ARFRP1, EIF3C, DSTN, COMMD2, BFSP1, ATP5MC3,
NOB1, C16orf46, H4C5, FILIP1L, PTDSS1, MTERF3, TRA2B, TFB1M, DMTF1, CCDC88A, TBC1D13, ZNF248, FBXO33, USP4, TBC1D32, SRP54, BAZ2B, SNF8, NUP35, GMCL1, CCDC43, ZNF2, PKP4, PCNX4, LHFPL5,
ZNF780B, PIGF, CRIPT, COMMD8, TSPYL1, TRDMT1, TARS3, RPS20, PWP1, DSE, ANKRD36B, VPS33A, TRAF6, TAF3, RRP15, RAG1, MED4, C19orf53, XRN2, TM9SF1, RTTN, SMC6, MTHFD2L, GEN1, EPHA10,
PMS1, ORMDL1, MPHOSPH10, MCEE, STK4, OXA1L, ZNF343, RBM12, CPNE1, YAE1, THUMPD1, INTS2, CFL2, SEC23A, RPP21, PBLD, MTFR2, HNRNPH3, DNAH7, CRBN, RPL5, MRPS35, LATS1, TSLIG3A, ZNF292,
SLC40A1, PFN2, IKZF3, ETNK1, BLOC1S5, PPA2, LMAN1, GOPC, COX18, ZNG1E, ZNG1C, ACBD6, TIMM17A, IMMT, GGACT, TRMO, PRORP, PPP2R3C, CERS6, PEX39, NGDN, KIAA0319, DPY19L4, COCH, ALG6,
SC5D, PRKAR1A, OGDHL, NUCLEOLIN, MSL2, LEMD3, H4C3, CUL5, VPS35L, SPEF2, METTL5, MAP2K2, ABCA3, MRPL53, HPS5, GTF2H1, VPS29, TXNDC9, TRPC1, THAP5, RAD9B, MKS1, DYNLRB2, DNAJB9, CISD1,
AAR2, ZNF638, OSGEPL1, EIF2AK3, DNMT3A, CLTC, ATF2, ACTR5, SRSF6, REL, NUP54, GOT2, ATR, ZNF624, IFT70A, MITD1, MARCHF7, EIF3CL, SDHAF3, PIGU, FERMT1, UBR2, RPS7, NOL10, HADH,
CDCA7, CAVIN2, ASPH, MTIF2, CLK1, C5orf15, ATAD2B, ARL6, TMEM87B, RNF149, MRPL21, MARS2, LYSMD3, IGHMBP2, WASHC2C, PTPN4, MRPL45, LYRM2, GXYLT1, CAAP1, C2orf69, ABHD4, UBE2Z, WHR1, RBBP9,
PLA2G12A, INVS, FRA10AC1, ERP44, EPM2A, DXO, DDX19A, CEP126, WASHC4, SMIM10L1, SEC61B, RNF43, RAB23, PRH1-TAS2R14, ERLEC1, CHD8, ASB3, ALG2, WDR48, THOC1, SCN11A, MANEA, GTF2H2C_2, GTF2H2C, AKAP7,
RAE1, MRPL19, GRB14, RIOK1, REXO2, PET117, KAT14, CAGE1, AMZ2, TRIP4, TMEM184C, RSRC1, PRMT5, MPHOSPH6, FAM120B, PSME3, PRMT2, SYNJ1, NUBP1, EIF2S2, ZNG1F, SNRPE, RPTOR, PPP1R3D, MRS2,
FAM217B, EMC9, DTNBP1, THG1L, SLC35B3, KAAG1, DCDC2, SNAP25, SERINC3, RRM2, METTL9, FANCD2, EIF1AD, DHODH, BANF1, TSFM, PHYHIPL, PALB2, OBI1, NDUFS7, MRPL40, L3HYPDH, JKAMP, HIRA, DDX18,
DCTN5, VPS52, VPS16, RPS18, PCED1A, NCOA5, USP53, SEC62, RAB30, PDCD6IP, UFL1, SOX12, ZHX3, VPS33B, SGO2, KAT7, RIMOC1, ZNF501, SMIM15, PRKRA, PJVK, HERPUD1, COX16, CEP350, MRPS23,
FMNL3, CNTRL, C5, ZNHIT6, ZNF589, YIPF5, SCGN, KCTD16, FANCF, TBC1D19, SPNS1, SF3B5, MRM3, H2BC4, H2AC6, GLOD4, CDIN1, TMED7-TICAM2, TMED7, RSPH3, PDXDC1, LZTFL1, ZNF391, TOR1AIP1, SRSF1,
PIGC, KBTBD7, E2F6, SULT6B1, SLF2, SF3B6, LUC7L3, HACE1, FAM228B, CEBPZOS, SNX6, PSMD12, POLR1B, FAM162A, MIX23, CCDC77, TTI1, RPRD1B, PDSS2, MMP24, GTF2H2, FITM2, TSLIG2, RPS27A, FASTKD1,
CLHC1, TMEM182, THAP9, SMIM8, SEC31A, NDUFAF1, SLC67A2, LRRD1, PABIR1, WASHC5, UNC13B, NSMCE2, HACD3, CCNH, ZNF165, TTC33, GRPEL2, CNOT2, CHORDC1, CCDC91, TRMT11, RAD23B, ITGB3BP, FAM185A, EFCAB7,
CTSL, XPO5, PTPRS, POLH, KDM4D, CWC15, AOX1, ACTR8, TRIM27, SSBP1, RPL37, MPZL3, ABCA5, NABP1, ARL5A, ANGEL1, SRSF7, SERINC1, RANBP2, PPP1R11, PKIB, NOC3L, KLHL12, ACTR2, TP53RK,
NEURL2, NDUFA12, EVI5, EIF2B3, CTSA, ZSWIM7, TTC19, SMIM12, RNF146, RANBP6, PCMTD2, LRRFIP2, BMS1, RNF130, P4HA1, NUDCD2, MVK, LTV1, HMMR, BARHL1, TACO1, SRSF11, RMND1, LRRC40, ATG7,
DCPH1, UBOX5, SCO1, REXO5, H3C2, FASTKD5, ERI2, ADPRM, ZC3H14, WDR4, TOMM34, TMX3, MINDY3, LANCL1, CPS1, CCDC102B, BTF3, POLR3F, DZANK1, C2orf42, SSH2, SLC25A10, REX1BD, BIRC6, GALM,
COX7C, CHD1, KICS2, ARL14EP, ZBTB35, UTP11, UCP2, PDRG1, PARL, LRP2BP, HES6, H1-4, GDAP1, ETAA1, DUS4L-BCAP29, DUS4L, COG5, C10orf88, ANKRD37, VAMP4, SECISBP2, PLS1, PAFAH1B2, NREP, MRPS31,
MRPL33, COPS7A, BDP1, ZNF268, TANK, SVIP, PSMF1, PKIG, PDP2, ASAH1, UGP2, PGBD2, NPHP1, ERI1, CCDC146, ZNF383, UTP23, SNAPC5, SLC25A28, RPL31, RMDN2, RMP64, LEMD2, GHITM, EGLN1,
ARL8B, BBS5, WDR43, STEAP2, HASPIN, ZMPSTE24, XPNPEP3, TRMT10C, ST13, IARS1, ZNFX1, RBKS, METTL8, KDM8, FOXQ1, DCAF17, CEP135, BABAM2, AP3M1, ALG10B, ADK, SLC35D1, SCAND1, RNF141, NCOA3,
INO80B, ESCO1, ERCC6L2, CIAO3, ACACB, STAM2, GTF2IRD2B, GTF2H4, GGH, COMMD4, BTBD9, ZBED8, STK17A, SCN9A, RSRP1, PHF20, NAA20, GFOD2, FYCO1, TTC14, TMEM101, TERF1, SRP68, SLC25A13, MRPL4,
KRR1, AMACR, TMX4, PCYT1A, NFE2L2, DNAJC19, CC2D2B, BRF2, VPS25, UQCC1, SLC25A6, RARS1, FEM1B, ZBED11, DEPDC1B, CTH, CITED2, CDC27, ZCWPW2, TM2D1, PSMG1, PELO, ITGA1, AZI2, WWOX,
UTP20, SAV1, RFX3, EXD2, DDX59, DCAF7, CALM2, RPL21, RNF145, PYURF, PNP, PIGY, NEK9, LSG1, HERC3, DOHH, XKR9, TRIM37, REXO4, RABL2B, MBNL1, LACTB2, CYP27A1, ZDHHC17, SCAND3,
USP37, PEF1, MRPL16, MFN2, HEATR5B, GPATCH11, DYNLRB1, CNOT9, MIA3, GLG1, TUBG1, TRMT5, STX7, SLC38A6, RWDD3, RETREG3, RBM6, PPP2CB, PPP1CB, PANK2, CCDC150, BLOC1S6, ZNF484, TSGA10, TMEM41A,
SYNRG, STRADA, POLR1H, LCA5, KNOP1, KIAA1586, POFUT3, C2orf15, ARFGAP3, THBS4, SRFBP1, PNN, MTX3, ERCC5, ANKAR, ZNF529, ZKSCAN2, TCF25, TAF1C, STXBP4, MRPS18C, LRRC8B, MATCAP2, HELQ, FRS2,
FBXO30, COX11, CCDC170, WDFY2, VPS36, UQCRC1, SUMF2, SMARCAL1, PGGT1B, PDE11A, NUDT7, NAGK, LOC110384692, FSIP2, CRLS1, COX6C, CHMP7, CCDC107, C4B_2, C4B, C4A, ATXN2L, YAP1, TCAIM, STAMBPL1

Factor: ZNF550 (zinc finger protein 550)
